# GOBP_REGULATION_OF_HEMATOPOIETIC_STEM_CELL_PROLIFERATION

Organism: Mus musculus
Source: MSigDB 2026.2.Mm, GO biological process

regulation of hematopoietic stem cell proliferation

Members (12):
Cxcl1, Irgm1, Thpo, Tsc22d1, Atxn1l, Ace, Kitl, Kat7, Pim1, N4bp2l2, Pdcd2, Eif2ak2

Exact source: GO:1902033
